Organism: Homo sapiens
Source: miEAA, NPInter precursor

microRNAs (1):
hsa-mir-122

microRNA set: RP5-821D11.7
